Organism: Homo sapiens
Source: miEAA, miRPathDB GO Biological process mature

microRNAs (80):
- hsa-let-7c-5p
- hsa-let-7f-2-3p
- hsa-miR-101-3p
- hsa-miR-106a-5p
- hsa-miR-1181
- hsa-miR-1185-1-3p
- hsa-miR-1185-2-3p
- hsa-miR-124-3p
- hsa-miR-125a-5p
- hsa-miR-125b-5p
- hsa-miR-126-3p
- hsa-miR-130a-3p
- hsa-miR-135a-5p
- hsa-miR-138-5p
- hsa-miR-141-3p
- hsa-miR-142-3p
- hsa-miR-143-3p
- hsa-miR-144-3p
- hsa-miR-145-5p
- hsa-miR-146a-5p
- hsa-miR-146b-5p
- hsa-miR-1471
- hsa-miR-148a-3p
- hsa-miR-152-3p
- hsa-miR-153-3p
- hsa-miR-155-5p
- hsa-miR-16-1-3p
- hsa-miR-181a-5p
- hsa-miR-181b-5p
- hsa-miR-182-5p
- hsa-miR-18a-5p
- hsa-miR-196b-5p
- hsa-miR-199a-5p
- hsa-miR-200a-3p
- hsa-miR-200b-3p
- hsa-miR-200c-3p
- hsa-miR-203a-3p
- hsa-miR-205-5p
- hsa-miR-206
- hsa-miR-21-5p
- hsa-miR-212-3p
- hsa-miR-214-3p
- hsa-miR-22-3p
- hsa-miR-221-3p
- hsa-miR-223-3p
- hsa-miR-224-5p
- hsa-miR-23a-3p
- hsa-miR-23b-3p
- hsa-miR-26a-5p
- hsa-miR-26b-5p
- hsa-miR-27a-3p
- hsa-miR-27a-5p
- hsa-miR-27b-3p
- hsa-miR-29a-3p
- hsa-miR-29b-3p
- hsa-miR-29c-3p
- hsa-miR-33a-5p
- hsa-miR-33b-5p
- hsa-miR-34a-3p
- hsa-miR-34a-5p
- hsa-miR-34b-5p
- hsa-miR-34c-5p
- hsa-miR-3678-3p
- hsa-miR-369-5p
- hsa-miR-378b
- hsa-miR-422a
- hsa-miR-429
- hsa-miR-4325
- hsa-miR-448
- hsa-miR-451a
- hsa-miR-452-5p
- hsa-miR-4720-3p
- hsa-miR-494-3p
- hsa-miR-574-3p
- hsa-miR-630
- hsa-miR-6826-5p
- hsa-miR-9-3p
- hsa-miR-9-5p
- hsa-miR-96-5p
- hsa-miR-98-5p

microRNA set: response to lipid
